# Tissue expression cluster 7: Small intestine - Absorption and Digestion

Organism: Homo sapiens
Source: Human Protein Atlas

Genes (104):
- ACE (angiotensin I converting enzyme)
- ADGRG4 (adhesion G protein-coupled receptor G4)
- ALPI (alkaline phosphatase, intestinal)
- ANKRD40CL (ANKRD40 C-terminal like)
- ANO9 (anoctamin 9)
- ANXA13 (annexin A13)
- APOA4 (apolipoprotein A4)
- APOBEC1 (apolipoprotein B mRNA editing enzyme catalytic subunit 1)
- AQP10 (aquaporin 10)
- AQP11 (aquaporin 11)
- ASAH2 (N-acylsphingosine amidohydrolase 2)
- ASIC5 (acid sensing ion channel subunit family member 5)
- B3GNT8 (UDP-GlcNAc:betaGal beta-1,3-N-acetylglucosaminyltransferase 8)
- BNIP5 (BCL2 interacting protein 5)
- BTNL3 (butyrophilin like 3)
- BTNL8 (butyrophilin like 8)
- C11orf86 (chromosome 11 open reading frame 86)
- C17orf78 (chromosome 17 open reading frame 78)
- CARMIL1 (capping protein regulator and myosin 1 linker 1)
- CCDC68 (coiled-coil domain containing 68)
- CDHR2 (cadherin related family member 2)
- CEACAM18 (CEA cell adhesion molecule 18)
- CEACAM20 (CEA cell adhesion molecule 20)
- CHP2 (calcineurin like EF-hand protein 2)
- CORO2A (coronin 2A)
- CPO (carboxypeptidase O)
- DEFA5 (defensin alpha 5)
- DEFA6 (defensin alpha 6)
- DHRS11 (dehydrogenase/reductase 11)
- DMBT1 (deleted in malignant brain tumors 1)
- ENPP3 (ectonucleotide pyrophosphatase/phosphodiesterase 3)
- ENPP7 (ectonucleotide pyrophosphatase/phosphodiesterase 7)
- ENSG00000262660
- FABP2 (fatty acid binding protein 2)
- FABP6 (fatty acid binding protein 6)
- FLVCR1 (FLVCR choline and heme transporter 1)
- GALC (galactosylceramidase)
- GIMD1 (GIMAP family P-loop NTPase domain containing 1)
- GIP (gastric inhibitory polypeptide)
- GNAT3 (G protein subunit alpha transducin 3)
- GPR35 (G protein-coupled receptor 35)
- HNF4G (hepatocyte nuclear factor 4 gamma)
- HTR1D (5-hydroxytryptamine receptor 1D)
- HTR4 (5-hydroxytryptamine receptor 4)
- IGHV3OR15-7 (immunoglobulin heavy variable 3/OR15-7 (pseudogene))
- ITLN2 (intelectin 2)
- LCN15 (lipocalin 15)
- LCT (lactase)
- LRRC66 (leucine rich repeat containing 66)
- LRRC75A (leucine rich repeat containing 75A)
- MALRD1 (MAM and LDL receptor class A domain containing 1)
- MEP1A (meprin A subunit alpha)
- MEP1B (meprin A subunit beta)
- MGAM (maltase-glucoamylase)
- MLN (motilin)
- MS4A10 (membrane spanning 4-domains A10)
- MS4A18 (membrane spanning 4-domains A18)
- MS4A8 (membrane spanning 4-domains A8)
- MUC17 (mucin 17, cell surface associated)
- MYO1A (myosin IA)
- MYO7B (myosin VIIB)
- MYRFL (myelin regulatory factor like)
- NEUROG3 (neurogenin 3)
- NLRP6 (NLR family pyrin domain containing 6)
- NTS (neurotensin)
- OAT (ornithine aminotransferase)
- OTOP3 (otopetrin 3)
- P2RY4 (pyrimidinergic receptor P2Y4)
- PARP12 (poly(ADP-ribose) polymerase family member 12)
- PHETA1 (PH domain containing endocytic trafficking adaptor 1)
- PLB1 (phospholipase B1)
- PLCB3 (phospholipase C beta 3)
- PPIAL4G (peptidylprolyl isomerase A like 4G)
- PRKG2 (protein kinase cGMP-dependent 2)
- PTPRH (protein tyrosine phosphatase receptor type H)
- R3HDML (R3H domain containing like)
- RAD18 (RAD18 E3 ubiquitin protein ligase)
- RBP2 (retinol binding protein 2)
- S100G (S100 calcium binding protein G)
- SCT (secretin)
- SH2D6 (SH2 domain containing 6)
- SI (sucrase-isomaltase)
- SIGLEC15 (sialic acid binding Ig like lectin 15)
- SLC15A1 (solute carrier family 15 member 1)
- SLC17A8 (solute carrier family 17 member 8)
- SLC28A2 (solute carrier family 28 member 2)
- SLC2A7 (solute carrier family 2 member 7)
- SLC35G1 (solute carrier family 35 member G1)
- SLC46A1 (solute carrier family 46 member 1)
- SLC52A1 (solute carrier family 52 member 1)
- SLC5A1 (solute carrier family 5 member 1)
- SLC5A4 (solute carrier family 5 member 4)
- SMPD3 (sphingomyelin phosphodiesterase 3)
- SOAT2 (sterol O-acyltransferase 2)
- SSUH2 (ssu-2 homolog)
- SULT1A3 (sulfotransferase family 1A member 3)
- TM4SF20 (transmembrane 4 L six family member 20)
- TMEM150B (transmembrane protein 150B)
- TMEM253 (transmembrane protein 253)
- TMPRSS15 (transmembrane serine protease 15)
- UGT1A5 (UDP glucuronosyltransferase family 1 member A5)
- VSIG10 (V-set and immunoglobulin domain containing 10)
- XPNPEP3 (X-prolyl aminopeptidase 3)
- ZNF511-PRAP1 (ZNF511-PRAP1 readthrough)
